Organism: Mus musculus
Source: Enrichr library Allen Brain Atlas
Set type: genes expressed above or below the brain average in a brain structure
Resource: http://www.brain-map.org/

Up-regulated or higher (301):
Grp, Aatf, Abcc5, Abhd8, Aco1, Actr8, Adam29, Adgrf1, Agbl2, Agbl3, Agr2, Ahctf1, Prg3, Aimp1, Ak2, Aldob, Alpk3, Aqp8, Arhgap1, Arid3b, Arid5a, Arid5b, Armc1, Arvcf, Asb15,
Asnsd1, Atl1, Atp1b4, Atxn7l3b, Aurkc, Bak1, Bank1, Bard1, Bbs1, Birc2, Blvrb, Bpnt1, Brd1, Brf2, Btaf1, Btg4, Bysl, C11ORF73, C12ORF50, C14ORF180, C19ORF10, C19ORF53, C9ORF131, Capn5, Ccdc125,
Ccdc15, Ccdc66, Ccnj, Cct6a, Cd2ap, Cd72, Cdk13, Cdk2, Cdk2ap2, Cdyl2, Cercam, Chka, Chrna2, Clec4a2, Cnga4, Cog3, Colec10, Cpa4, Creg2, Cspp1, Cst6, Ctdp1, Cxadr, Cxcl12, Decr2,
Dedd, Dhx57, Dicer1, Dmac2l, Dnajc13, Dntt, Dpys, Dyrk1a, E2f4, Eif2s2, Eipr1, Ephb6, Fap, Far1, Fbxl2, Fer, Ffar3, Foxk2, Frmpd4, Fubp3, Gadd45g, Gbx1, Gins2, Glt8d2, Gng12,
Gpr19, Grk5, Gspt2, Gtf2h3, Gtpbp4, Hadh, Heatr1, Heg1, Hgs, Higd1c, Hint2, Hivep1, Hoxb4, Ift54, Ikzf3, Il10, Il11ra1, Il1rn, Intu, Ipo5, Irak1bp1, Kansl2, Kat2a, Kcng3, Kctd20,
Kdm5a, Keap1, KIF4A, Klhl18, Klhl21, Klhl34, Klhl36, Kmt5b, Kremen1, Lama4, Lamc1, Lbx1, Lgals12, Lman1l, Ltk, Ly9, Man2b2, Map2k2, Map3k10, Marchf9, Mbip, Mcph1, Mecp2, Med11, Med19,
Mga, Mier1, Mmgt1, Mocos, Morn4, Mphosph8, Mrm2, Mrps34, Msl3, Mtmr6, Mtx2, Myl4, Naa25, Ndufa2, Ndufc2, Neo1, Nfatc2ip, Nfxl1, Nipsnap2, Nlgn1, Nt5dc1, Nudt16, Nudt18, Nup205, Nup98,
Obi1, Ormdl1, P2ry12, Pak1ip1, Palm3, Papss1, Pcdha10, Pdgfc, Pex11b, Phrf1, Plekha3, Plk4, Plod2, Plpp7, Pnrc1, Polr1d, Polr2k, Ppcdc, Ppt1, Prdm15, Prkn, Psmb6, Psme3, Ptp4a3, Ptprh,
Pygm, Pyy, Qpctl, R3hdml, Rab26, Rab5c, Rabep1, Rack1, Raph1, Rbm19, Rbm45, Rbm6, Rer1, Rfx1, Rit1, Rnf186, Rnf20, Sag, Rorc, Rxfp1, Sec61a2, Sec61b, Sec61g, Serac1, Serinc4,
Serpina12, Sft2d1, Slc22a6, Slc2a3, Slc30a10, Slc30a5, Slc35f5, Slc49a4, Slc71a2, Slc7a5, SLCO1A2, Smndc1, Smpd1, Smyd3, Snapc1, Sorcs1, Stk40, Stx7, Surf4, Susd4, Susd5, Syf2, Taf1, Tarbp2, TAZ,
Tbc1d14, Tbk1, Tex2, Tex264, Tfr2, Tm4sf20, Tm7sf3, Tmem126a, Tmem127, Tmem175, Tmem240, Tmem64, Tmem87b, Tmem94, Tnn, Tox, Tpd52, Tra2b, Trak2, Tshr, Tysnd1, Uap1, Ubap2, Ube2d1, Ube3a,
Ube4a, Ulk3, Usp14, Usp37, Usp47, Utp15, Uxt, Vapa, Vps4b, Vps53, Wac, Wbp2, Wdr45, Wipi2, Wnt7a, Wnt7b, Wwox, Xbp1, Zc3h14, Zfp516, Zfp661, Zmym6, Zmynd15, ZNF292, ZNF397,
ZNF839

Down-regulated or lower (300):
Aadac, Abhd3, Acss3, Adam2, Adamtsl4, Adipor2, Adm, Afm, Afp, Aga, Aif1l, Aifm1, Angpt2, Ankrd29, Ankrd35, Ano7, Arhgap22, Arhgap24, As3mt, Aspa, Atp5pf, Atp6v1g3, Atp8b3, Birc7, Btd,
C11ORF65, C12ORF29, C14ORF37, C17ORF97, C19ORF18, C1ORF100, C1ORF194, C2ORF76, C5ORF47, C6ORF211, C7ORF34, Ca14, Cachd1, Capg, Capn9, Card9, Carhsp1, Ccdc127, Ccdc137, CCDC169-SOHLH2, Ccdc180, CCL3L3, Cd274, Cdc45, Cdkn2aip,
Cdkn2d, Cenpn, Cep57l1, Cfap70, Cfh, Ciao1, Cldn10, Clic6, Cmtm7, Cnpy1, Commd5, Cox18, Cox6b2, Crot, Csnk1g3, Csrp1, Ctsk, Cyp1a2, Cyp2s1, Dcxr, Ddx60, Depdc1b, Dhrs7c, Dlk1, Dnali1,
Dock10, Dpy19l4, Dtx3l, Duoxa1, Ecm2, Eml6, Ephx3, Esco2, Esrp2, Etfrf1, Evpl, Faf1, Fam178b, Fam47c, Fbln1, Fbln5, Fbxo5, Fcgbp, Fgfr2, Fgfr3, Fkbp14, Fnta, Foxr2, Fsd2, G3bp1,
G6pc2, Galm, Gatm, Gbp7, Gcnt3, Ggh, Gjc3, Glis3, Gpld1, Gpr160, Greb1, Grhpr, Gsta3, Gtf2a1l, Guca2a, Guca2b, Hgsnat, Hmgcs2, Hsd3b2, Htra2, Ifng, Igf2bp1, Igfals, Il6st, Inpp4b,
Irgm1, Itgb4, Jaml, Kank4, Kazald1, Kcna10, Kcnn1, Kif13b, Klhl1, Klrd1, Krcc1, Kremen2, Krt25, Krt27, Lama1, Lck, Lim2, Limk1, LOC100652824, Lrrc1, Lrrc32, Lrrc49, Ltb4r1, Lyg1, Macrod1,
Gckr, Mapkap1, Mcat, Mcf2, Mex3a, Mmp11, Mme, Mmp28, Mpl, Mrgprf, Mrps35, Ms4a1, Mtrr, Mtus1, Myo1d, Mypn, N4bp2, Naaa, Naga, Ndst4, Nek2, Nexn, Nipsnap3a, Nmu, Nr1h3,
Nts, Nudt21, Nup37, Nxph4, Obscn, Or4m1, Orc3, Osmr, Otoa, Pafah2, Pcdh9, Pcdhb16, Pdk4, Peli3, Pglyrp1, Phactr2, Pla2g10, Pla2g4d, Pla2g7, Plek2, Pnma3, Poc5, Pola1, Pole2, Pou2af1,
Ppcs, Ppp1r14d, Prmt7, Prokr2, Prr15, Prr5, Prr5l, Prss42, Pskh1, Ptgds, Ptgis, Ptgr2, Ptprcap, Rab27a, Rab30, Raf1, Rcbtb2, Retn, Rgs1, Rgs10, Rhbdf2, Rnase4, Rnf170, Rnf185, Rpap2,
Rpl37, Rps24, Rpusd4, Samd11, Samm50, Sardh, Scara5, Sdhaf4, Sdr9c7, Sdsl, Sele, SERHL2, SERPINB1, Serpinh1, Sigmar1, Slc17a2, Slc17a6, Slc25a24, Slc4a2, Slc7a13, Slco4a1, Sned1, St8sia6, Stard9, Stat5a,
Stat5b, Sult1b1, Sun2, Supt7l, Tbx19, Tdrd9, Tex101, Tgif1, Timm17b, Timm50, Tktl2, Tmc5, Tmem125, Tmem14c, Tmem150b, Tmem219, Tmem38b, Tmigd1, Tmprss11d, Tmprss5, Tmprss6, Tnfrsf11b, Tnni1, Tph1, Trip6,
Tsfm, Ttll3, Ttr, Tubb4a, Txnl4a, Ube2f, Ube2l6, Ube2r2, Ublcp1, Unc119, Upp2, Ush1c, Vdr, Vsx1, Vwa3b, Wbp2nl, Wnt10b, Zbp1, Zcchc4, Zdhhc12, Zfp128, Zfp423, Zfp92, ZNF558, Znhit6

Gene list: Prelimbic area, layer 2
